Organism: Homo sapiens
Source: Enrichr library Jensen COMPARTMENTS
Set type: proteins located in a subcellular compartment
Resource: http://compartments.jensenlab.org/

Genes (59):
AGL, CCL7, CCL8, CD4, CD40LG, CD79A, CELA3A, CELA3B, CLPP, CLPX, CRISP1, CTRL, CXCL8, DAZAP2, DMTN, EXOSC5, FEM1B, FKBP2, FLII, GALE, GLRA1, GRPEL1, GTPBP1, HAP1, HDAC11,
HSPD1, HSPE1, INHA, LARS1, LARS2, LIPH, MECOM, MYOM2, NAIP, NFYB, NLRC4, NT5M, PVR, PYDC1, RHOBTB2, RPA1, RRP8, S100A8, SERPINA4, SMOX, SOCS3, SPDEF, SPI1, SPICE1, SUMF2,
TJAP1, TLR5, TP53INP1, TWIST1, UBR5, VDAC1, WRNIP1, XK, YJU2B

Gene set: bacterial-type flagellum
